# TANGO2-related metabolic encephalopathy and arrythmias

Organism: Mus musculus
Source: Alliance of Genome Resources disease annotations
Evidence codes: IEA electronic annotation

A syndrome that is characterized by episodic metabolic degeneration affecting skeletal muscle, cardiac muscle, and the nervous system and that has material basis in homozygous or compound heterozygous mutation in the TANGO2 gene on chromosome 22q11.

Associated genes (1):
- Tango2 (transport and golgi organization 2): implicated via orthology, IEA based on TANGO2 (Hsa), Tango2 (Dme)

Identifier: DOID:0081386
Synonyms: MECRCN; METABOLIC CRISES, RECURRENT, WITH RHABDOMYOLYSIS, CARDIAC ARRHYTHMIAS, AND NEURODEGENERATION; METABOLIC CRISES WITH RHABDOMYOLYSIS, CARDIAC ARRHYTHMIAS, AND NEURODEGENERATION; recurrent metabolic encephalomyopathic crises associated with rhabdomyolysis, cardiac arrhythmias, and neurodegeneration; RECURRENT METABOLIC ENCEPHALOMYOPATHIC CRISES-RHABDOMYOLYSIS-CARDIAC ARRHYTHMIA-INTELLECTUAL DISABILITY SYNDROME; Recurrent Metabolic Encephalomyopathic Crises with Rhabdomyolysis, Cardiac Arrhythmias, and Neurodegeneration
Parent terms: is a autosomal recessive disease; is a syndrome; is a neuroaxonal dystrophy; is a Cardiac Arrhythmias; is a Rhabdomyolysis; is a Metabolic Brain Diseases
